GOMF_ORNITHINE_DECARBOXYLASE_REGULATOR_ACTIVITY
Homo sapiens, MSigDB 2026.2.Hs, GO molecular function

ornithine decarboxylase regulator activity

Exact source: GO:0042979

Members (6):
- AZIN1 (antizyme inhibitor 1)
- AZIN2 (antizyme inhibitor 2)
- OAZ1 (ornithine decarboxylase antizyme 1)
- OAZ2 (ornithine decarboxylase antizyme 2)
- OAZ3 (ornithine decarboxylase antizyme 3)
- ODC1 (ornithine decarboxylase 1)
